Curated Gene Ontology annotations of one organism
Evidence codes: EXP inferred from experiment; IDA direct assay; IMP mutant phenotype; IPI physical interaction; ISS sequence or structural similarity; TAS traceable author statement

Hsp70 protein binding (molecular function, GO:0030544)
- MDV005 (Oncoprotein MEQ): enables, IPI with UniProtKB:P08106 PMID:19494050

identical protein binding (molecular function, GO:0042802)
- MDV005: enables, TAS PMID:17622612

protein binding (molecular function, GO:0005515)
- MDV005: enables, IPI with UniProtKB:P18870 PMID:17622612; enables, IPI with UniProtKB:Q80IW4 PMID:17622612; enables, IPI with UniProtKB:P18870 PMID:14610205

sequence-specific DNA binding (molecular function, GO:0043565)
- MDV005: enables, IDA PMID:17622612

transcription factor binding (molecular function, GO:0008134)
- MDV005: enables, IDA PMID:17622612; enables, TAS PMID:17622612; NOT enables, IPI with UniProtKB:Q80IW5 PMID:17622612

host cell Golgi apparatus (cellular component, GO:0044177)
- MDV062 (Tegument protein VP22): located in, ISS
- MDV065 (Tegument protein UL51 homolog): located in, ISS

host cell cytoplasm (cellular component, GO:0030430)
- MDV060 (Tegument protein UL47 homolog): located in, ISS
- MDV062: located in, ISS
- MDV065: located in, ISS

host cell nucleus (cellular component, GO:0042025)
- MDV061 (Tegument protein VP16 homolog): located in, ISS
- MDV060: located in, ISS
- MDV005: located in, IDA PMID:16446447; located in, IMP PMID:14610205
- MDV062: located in, ISS

host cell plasma membrane (cellular component, GO:0020002)
- MDV059 (Tegument protein UL46 homolog): located in, ISS

viral tegument (cellular component, GO:0019033)
- MDV061: located in, ISS
- MDV060: located in, ISS
- MDV059: located in, ISS
- MDV062: located in, ISS
- MDV065: located in, ISS

virion membrane (cellular component, GO:0055036)
- MDV094 (Envelope glycoprotein D): located in, ISS

DNA-templated viral transcription (biological process, GO:0039695)
- MDV061: involved in, ISS
- MDV084 (Major viral transcription factor ICP4 homolog): involved in, ISS

negative regulation of viral transcription (biological process, GO:0032897)
- MDV005: involved in, IMP PMID:14610205

nuclear capsid assembly (biological process, GO:0039708)
- MDV038 (Capsid scaffolding protein): involved in, IDA PMID:10458102

positive regulation of DNA-templated transcription initiation (biological process, GO:2000144)
- MDV005: involved in, IDA PMID:17622612

regulation by virus of viral protein levels in host cell (biological process, GO:0046719)
- MDV005: involved in, TAS PMID:17622612

symbiont-mediated perturbation of host transcription (biological process, GO:0052026)
- MDV005: involved in, IDA PMID:17622612

symbiont-mediated suppression of host apoptosis (biological process, GO:0033668)
- MDV005: involved in, TAS PMID:17622612; involved in, EXP PMID:10837078; involved in, EXP PMID:19494050

Organism: Marek's disease herpesvirus type 1 strain MD5
